Golgi to plasma membrane protein transport (GO:0043001)
Danio rerio, FishEnrichr library GO Biological Process GeneRIF

Set type: genes linked to the term through PubMed papers that mention both

Genes (10):
- 192346
- tapt1b (transmembrane anterior posterior transformation 1b)
- gbf1 (golgi brefeldin A resistant guanine nucleotide exchange factor 1)
- rab10 (RAB10, member RAS oncogene family)
- myo5b (myosin VB)
- cep83 (centrosomal protein 83)
- sec24d (SEC24 homolog D, COPII coat complex component)
- pi4k2b (phosphatidylinositol 4-kinase type 2 beta)
- rnf121 (ring finger protein 121)
- stx16 (syntaxin 16)
